maleimides
Homo sapiens, Harmonizome dataset Phosphosite Textmining Biological Term Annotations

Set type: biological term
Association: protein-biological term associations by occurrence of biological term in abstracts of publications describing phosphosite on protein
Measurement: association by text-mining

Genes (62):
- SLC38A3 (solute carrier family 38 member 3)
- CTTN (cortactin)
- CNR1 (cannabinoid receptor 1)
- TFAP2A (transcription factor AP-2 alpha)
- MEF2A (myocyte enhancer factor 2A)
- MAPK1 (mitogen-activated protein kinase 1)
- SRC (SRC proto-oncogene, non-receptor tyrosine kinase)
- ZC3HAV1 (zinc finger CCCH-type containing, antiviral 1)
- AKT1 (AKT serine/threonine kinase 1)
- TLR5 (toll like receptor 5)
- SNAP23 (synaptosome associated protein 23)
- HDAC7 (histone deacetylase 7)
- SFPQ (splicing factor proline and glutamine rich)
- OCLN (occludin)
- PRKCI (protein kinase C iota)
- KCNK2 (potassium two pore domain channel subfamily K member 2)
- TBXA2R (thromboxane A2 receptor)
- RELB (RELB proto-oncogene, NF-kB subunit)
- PRKD2 (protein kinase D2)
- LCK (LCK proto-oncogene, Src family tyrosine kinase)
- EIF2B5 (eukaryotic translation initiation factor 2B subunit epsilon)
- CREB1 (cAMP responsive element binding protein 1)
- PTK2 (protein tyrosine kinase 2)
- PPP1R14A (protein phosphatase 1 regulatory inhibitor subunit 14A)
- SCG5 (secretogranin V)
- DLG4 (discs large MAGUK scaffold protein 4)
- MAPT (microtubule associated protein tau)
- INPPL1 (inositol polyphosphate phosphatase like 1)
- RPS6KB1 (ribosomal protein S6 kinase B1)
- PLCG1 (phospholipase C gamma 1)
- KCNQ1 (potassium voltage-gated channel subfamily Q member 1)
- HVCN1 (hydrogen voltage gated channel 1)
- CTNNB1 (catenin beta 1)
- KCNK10 (potassium two pore domain channel subfamily K member 10)
- PEBP1 (phosphatidylethanolamine binding protein 1)
- PPP2CA (protein phosphatase 2 catalytic subunit alpha)
- PRKCD (protein kinase C delta)
- ADAM17 (ADAM metallopeptidase domain 17)
- PPP1R12A (protein phosphatase 1 regulatory subunit 12A)
- DLX3 (distal-less homeobox 3)
- RPS6 (ribosomal protein S6)
- GSK3B (glycogen synthase kinase 3 beta)
- NACC1 (nucleus accumbens associated 1)
- HTR1B (5-hydroxytryptamine receptor 1B)
- PTGIR (prostaglandin I2 receptor)
- PTK2B (protein tyrosine kinase 2 beta)
- PRKD1 (protein kinase D1)
- ASS1 (argininosuccinate synthase 1)
- KRT8 (keratin 8)
- RPS6KA5 (ribosomal protein S6 kinase A5)
- CFL1 (cofilin 1)
- PXN (paxillin)
- BAD (BCL2 associated agonist of cell death)
- NOS3 (nitric oxide synthase 3)
- PITPNB (phosphatidylinositol transfer protein beta)
- MYL9 (myosin light chain 9)
- RGS19 (regulator of G protein signaling 19)
- MAPK3 (mitogen-activated protein kinase 3)
- HES1 (hes family bHLH transcription factor 1)
- IQGAP1 (IQ motif containing GTPase activating protein 1)
- GSK3A (glycogen synthase kinase 3 alpha)
- MAPK14 (mitogen-activated protein kinase 14)
